PMC3117004__F2
Homo sapiens, Harmonizome dataset PFOCR Pathway Figure Associations 2023

Updated most likely pathway for acylCer formation (November 2010) (Pathway Figure Optical Character Recognition, )

Study: PMC3117004
Link: https://pfocr.wikipathways.org/figures/PMC3117004__F2.html
Set type: pathway

Genes (7):
DGAT2 ELOVL6 ELOVL1 TG ELOVL7 ELOVL4 ELOVL3
